Organism: Mus musculus
Source: miEAA, GO Annotations indirect mature

microRNAs (5):
mmu-miR-5098, mmu-miR-297a-5p, mmu-miR-362-5p, mmu-miR-758-3p, mmu-miR-9-5p

microRNA set: nuclear stress granule (GO:0097165)
